# jam2

Organism: Homo sapiens
Source: Harmonizome dataset GeneRIF Biological Term Annotations
Set type: biological term
Association: gene-biological term associations from literature-supported statements describing functions of genes
Measurement: association by literature curation

junctional adhesion molecule 2. This gene belongs to the immunoglobulin superfamily, and the junctional adhesion molecule (JAM) family. The protein encoded by this gene is a type I membrane protein that is localized at the tight junctions of both epithelial and endothelial cells. It acts as an adhesive ligand for interacting with a variety of immune cell types, and may play a role in lymphocyte homing to secondary lymphoid organs. Alternatively spliced transcript variants have been found for this gene. [provided by RefSeq, Jul 2012] (NCBI Entrez Gene Database, 58494)

Genes (2):
- JAM2 (junctional adhesion molecule 2)
- JAM3 (junctional adhesion molecule 3)
